Organism: Gallus gallus
Source: Gene Ontology annotations
Aspect: molecular function
Evidence codes: IEA electronic annotation

Genes annotated directly: enables, IEA (13):
- DGKQ (diacylglycerol kinase theta)
- PKN2 (protein kinase N2)
- PKN3 (protein kinase N3)
- PRKCA (protein kinase C alpha)
- PRKCB (protein kinase C beta)
- PRKCD (protein kinase C delta)
- PRKCE (protein kinase C epsilon)
- PRKCH (protein kinase C eta)
- PRKCI (protein kinase C iota)
- PRKCQ (protein kinase C theta)
- PRKCZ (protein kinase C zeta)
- PRKD1 (protein kinase D1)
- PRKD3 (protein kinase D3)

GO term: diacylglycerol-dependent serine/threonine kinase activity
Catalysis of the reaction: ATP + a protein = ADP + a phosphoprotein. This reaction requires diacylglycerol.
Identifier: GO:0004697
Synonyms: diacylglycerol-activated phospholipid-dependent PKC activity; diacylglycerol-activated phospholipid-dependent protein kinase C activity; PKC activity
Parent terms: is a protein serine/threonine kinase activity
Child terms with annotated genes: calcium,diacylglycerol-dependent serine/threonine kinase activity (3); diacylglycerol-dependent, calcium-independent serine/threonine kinase activity (2)
